Phenotype: adult antennal lobe projection neuron DM2 lPN
Species: Drosophila melanogaster
Database: FlyBase phenotype annotations (phenotypic class, or the anatomical structure affected)
Description: Adult uniglomerular antennal lobe projection neuron from the lateral neuroblast (ALl1) dorsal hemilineage with dendrites that mainly innervate antennal lobe glomerulus DM2 (Bates et al., 2020). The axons of these neurons innervate the lateral horn. There are around two of these per hemisphere, they fasciculate with the medial antennal lobe tract and they are cholinergic (Bates et al., 2020).
Identifier: FBbt:00067368
Synonyms: DM2 lPN; DM2_lPN
Parent terms: is a adult uniglomerular antennal lobe projection neuron lPN; is a Notch OFF hemilineage secondary neuron; is a adult olfactory projection neuron; is a antennal lobe projection neuron to mushroom body; is a adult antennal lobe projection neuron to lateral horn; is a adult cholinergic neuron; is a medial antennal lobe tract projection neuron

Genes whose perturbation gives this phenotype (3):
- chinmo (Chronologically inappropriate morphogenesis): chinmo<1> (somatic clone) PMID:23185131
- ct (cut): ct<db3> PMID:17276922; ct<C145> (somatic clone) PMID:17276922
- tup (tailup): tup<1> PMID:17276922; tup<isl-1> (somatic clone) PMID:17276922
